Organism: Homo sapiens
Source: Harmonizome dataset GO Biological Process Annotations 2025
Set type: biological process
Association: gene-biological process associations from curated gene annotations
Measurement: association by literature curation

Genes (13):
TNFRSF21, PDE4D, IL9, LGALS9, LEF1, PRKCZ, CRLF2, GATA3, IFNL1, IFNA2, RARA, TSLP, LILRB4

Set: regulation of interleukin-5 production
Any process that modulates the frequency, rate, or extent of interleukin-5 production. (Gene Ontology, GO_0032674)
Link: http://amigo.geneontology.org/amigo/term/GO:0032674
